GO term: long-chain-alcohol oxidase activity
Species: Aspergillus nidulans FGSC A4
Database: Gene Ontology annotations
Description: Catalysis of the reaction: 2 long-chain alcohol + O2 = 2 long-chain aldehyde + 2 H2O.
Identifier: GO:0046577
Synonyms: fatty alcohol oxidase activity; long-chain fatty alcohol oxidase activity
Parent terms: is a oxidoreductase activity, acting on the CH-OH group of donors, oxygen as acceptor
Aspect: molecular function
Evidence codes: IEA electronic annotation

Genes annotated directly (1):
- ANIA_00623 (uncharacterized protein): enables, IEA
